# Tenovin-6

Organism: Homo sapiens
Source: DSigDB
Evidence: kinase inhibitor profiling, MRC panel

Targets (1):
- PDGFRA (platelet derived growth factor receptor alpha): 10.0% of control activity at 10.00uM
